Ermp1
Mus musculus, miEAA, miRTarBase mature

microRNAs (4):
mmu-miR-329-3p mmu-miR-362-3p mmu-miR-466i-3p mmu-miR-181a-5p
